microRNA: mmu-miR-302c-3p
Species: Mus musculus
Database: DIANA-TarBase v9

Targets supported by HITS-CLIP (43):
Ar Atf4 Cad Cdh1 Clptm1l Dcp2 Eif4g2 Gigyf1 Gne Hnrnpm Ikzf4 Kat6a Kbtbd2 Kctd11 Krt6b Mad2l1 Matr3 Mbnl1 Mdh1 Naa50 Ncoa7 Nr1d2 Nucleolin Nup88 Pim1
Plagl2 Rbm4 Rpap1 Rps3 Rragd Rtn4 Sik2 Ssb Tbc1d10b Tiparp Trim71 Trp53inp1 Ubc Ube2b Uqcc1 Wsb1 Zer1 Zfp367
